Phenotype: oxidative stress resistance: absent (hydrogen peroxide)
Species: Saccharomyces cerevisiae S288C
Database: Saccharomyces Genome Database phenotype annotations
Parent terms: is a oxidative stress resistance: absent

Genes whose perturbation gives this phenotype (2):
- CCP1 (cytochrome-c peroxidase): null, homozygous diploid, YPD PMID:33597082
- CTT1 (catalase T): null, classical genetics, No growth after 60 mins, with and without neem leaf extract PMID:38794743
